Organism: Danio rerio
Source: singleCellBase
Tissue: Pineal Gland

Markers, PMID 31178320 (4):
gnat2 opn1lw1 gnb3b gngt2a

Cell type: Cones, Pineal Gland
Subtypes: Cone-like photoreceptors
Papers: Agouti-Related Protein 2 Is a New Player in the Teleost Stress Response System
